Organism: Homo sapiens
Source: DisGeNET, all sources
Class: Neoplastic Process

Score 0.3 or more (2):
WT1, EWSR1

Score below 0.1, mostly text-mined (41):
- FLI1 (Fli-1 proto-oncogene, ETS transcription factor)
- DES (desmin)
- ERG (ETS transcription factor ERG)
- FOXO1 (forkhead box O1)
- FLII (FLII actin remodeling protein)
- IGF1R (insulin like growth factor 1 receptor)
- IL2 (interleukin 2)
- PAX3 (paired box 3)
- PAX7 (paired box 7)
- SS18 (SS18 subunit of BAF chromatin remodeling complex)
- SYT1 (synaptotagmin 1)
- TWIST1 (twist family bHLH transcription factor 1)
- CIC (capicua transcriptional repressor)
- BCOR (BCL6 corepressor)
- CCNB3 (cyclin B3)
- KTWS (Klippel-Trenaunay-Weber syndrome)
- CD6 (CD6 molecule)
- CCN2 (cellular communication network factor 2)
- ETV1 (ETS variant transcription factor 1)
- ETV4 (ETS variant transcription factor 4)
- FUS (FUS DNA/RNA binding protein)
- GNA12 (G protein subunit alpha 12)
- GRN (granulin precursor)
- IL15 (interleukin 15)
- CD99 (CD99 molecule (Xg blood group))
- NFATC2 (nuclear factor of activated T cells 2)
- NKX2-2 (NK2 homeobox 2)
- PDGFA (platelet derived growth factor subunit A)
- SMARCB1 (SWI/SNF related BAF chromatin remodeling complex subunit B1)
- SSX1 (SSX family member 1)
- SSX2 (SSX family member 2)
- TSPAN7 (tetraspanin 7)
- TNFSF10 (TNF superfamily member 10)
- TNFRSF10A (TNF receptor superfamily member 10a)
- NES (nestin)
- PATZ1 (POZ/BTB and AT hook containing zinc finger 1)
- MUC16 (mucin 16, cell surface associated)
- SLC29A4 (solute carrier family 29 member 4)
- SSX2B (SSX family member 2B)
- TEC (tec protein tyrosine kinase)
- DUX4 (double homeobox 4)

Disease: Desmoplastic Small Round Cell Tumor
UMLS: C0281508
